# Lymph_Node-b cell

Organism: Homo sapiens
Source: Harmonizome dataset Tabula Sapiens Gene-Cell Associations
Set type: cell type
Association: gene-cell type associations by differential expression of gene across cell types
Measurement: gene expression by RNA-seq

b cell from lymph node associated with CL_0000236 (Tabula Sapiens)

Genes (100):
IER5, KBTBD8, RNGTT, RALGPS2, KLF2, STAG3, IRF8, TP53INP1, CD37, PLCG2, ANKRD44, SEL1L3, TRAF5, CD83, SP110, FCMR, TNFSF9, CD79B, SIDT1, FCHSD2, PLEKHF2, GNG7, SNX22, ITPR1, LY9,
ADAM28, CXCR4, HVCN1, SP140, ZNF92, PARP15, BCAS4, ST6GAL1, UVRAG, CYSLTR1, BCL11A, STK17A, INPP5D, AFF3, HSH2D, BANK1, CD52, AIM2, PATL2, PRDM4, CD79A, RAB37, TFEB, HLA-DOB, ZNF669,
ARHGAP25, TMEM156, METTL8, NPIPB11, SWAP70, PRKCB, CBFA2T3, TRIM22, IL16, ZNF10, PPP3CC, GRAP, NCOA3, SP140L, ZNF107, SP100, CNTRL, CD70, CD74, CD40, BACH2, MAP4K1, RABEP2, ZNF891, BCL2,
LTB, VCPKMT, ESR2, SLC25A32, ANKRD13A, TNFAIP8, COCH, MCOLN2, IL18BP, PRDM2, LIMD2, POU2F2, GSAP, USP6NL, EML6, OTUD1, CIITA, PIP4K2A, SPIB, PDE7A, COL9A2, DCK, CD19, VPREB3, SLC2A6
